Organism: Homo sapiens
Source: Gene Ontology annotations
Aspect: biological process
Evidence codes: IBA biological aspect of ancestor; IDA direct assay; IEA electronic annotation; IMP mutant phenotype; TAS traceable author statement

Genes annotated directly (6):
- CEBPA (CCAAT enhancer binding protein alpha): involved in, IDA PMID:20075868
- POLR1A: involved in, IMP PMID:23782956
- POLR1C: involved in, TAS PMID:9540830
- TAF1A: involved in, TAS PMID:7801123; IEA
- TAF1C: involved in, TAS PMID:7801123; IEA
- UBTF: involved in, IMP PMID:28777933; IBA

Genes annotated directly: involved in, IEA (5):
RRN3P2 TAF1B RRN3 RRN3P1 POLR1G

Genes annotated directly: involved in, IBA (5):
POLR2F, UBTFL6, UBTFL1, SPTY2D1, POLR2L

Complexes and other annotated entities (1):
- DNA-directed RNA polymerase I complex: involved in, IDA PMID:34671025; IDA PMID:36271492

Further genes annotated to more specific terms (16):
- POLR1H
- TAF1 (TATA-box binding protein associated factor 1)
- TTF1
- TBP (TATA-box binding protein)
- POLR2H
- POLR1B
- SMARCA4 (SWI/SNF related BAF chromatin remodeling complex subunit ATPase 4)
- POLR2E
- BAZ2A (bromodomain adjacent to zinc finger domain 2A)
- POLR1E
- TCOF1 (treacle ribosome biogenesis factor 1)
- POLR2K
- POLR1F
- CAVIN1 (caveolae associated protein 1)
- POLR1D
- SMARCB1 (SWI/SNF related BAF chromatin remodeling complex subunit B1)

GO term: transcription by RNA polymerase I
The synthesis of RNA from a DNA template by RNA polymerase I (RNAP I), originating at an RNAP I promoter.
Identifier: GO:0006360
Synonyms: transcription from Pol I promoter; transcription from RNA polymerase I promoter
Parent terms: is a DNA-templated transcription
Child terms with annotated genes: transcription initiation at RNA polymerase I promoter (27); transcription elongation by RNA polymerase I (13); termination of RNA polymerase I transcription (15); nucleolar large rRNA transcription by RNA polymerase I (15)
